# interleukin-12 receptor binding

Organism: Canis lupus familiaris
Source: Gene Ontology annotations
Aspect: molecular function
Evidence codes: IBA biological aspect of ancestor; IEA electronic annotation

Binding to an interleukin-12 receptor.

Genes annotated directly (5):
- IL12A (interleukin 12A): enables, IEA; IBA
- IL12B (interleukin 12B): enables, IBA
- IL12RB1 (interleukin 12 receptor subunit beta 1): contributes to, IEA
- IL23R (interleukin 23 receptor): contributes to, IBA; IEA
- JAK2 (Janus kinase 2): enables, IEA

Identifier: GO:0005143
Parent terms: is a cytokine receptor binding; is a growth factor receptor binding
